Disease: ARC syndrome
Species: Saccharomyces cerevisiae S288C
Database: Alliance of Genome Resources disease annotations
Description: A syndrome that is characterized by congenital joint contractures, renal tubular dysfunction, cholestasis, severe failure to thrive, ichthyosis and a defect in platelet alpha-granule biogenesis and that has material basis in homozygous or compound heterozygous mutation in the VPS33B gene or homozygous or compound heterozygous mutation in the VIPAR gene on chromosome 14q24.3.
Identifier: DOID:0050763
Synonyms: ARCS; arthrogryposis multiplex congenita, renal dysfunction, and cholestasis; arthrogryposis, renal dysfunction, and cholestasis; Arthrogryposis, renal dysfunction and cholestasis (ARC) syndrome; ARTHROGRYPOSIS, RENAL DYSFUNCTION, AND CHOLESTASIS SYNDROME; arthrogryposis-renal dysfunction-cholestasis
Parent terms: is a autosomal recessive disease; is a arthrogryposis multiplex congenita; is a kidney failure; is a cholestasis; is a syndrome
Child terms with annotated genes: arthrogryposis, renal dysfunction, and cholestasis 1 (1)
Evidence codes: IEA electronic annotation

Associated genes (1):
- VPS33 (tethering complex ATP-binding subunit VPS33): implicated via orthology, IEA based on Vps33B (Dme), Vps33b (Mmu), vps-33.2 (Cel)
